Gene list: OVCAR4
Species: Homo sapiens
Database: Enrichr library NCI-60 Cancer Cell Lines
Set type: genes highly expressed in a cancer cell line relative to other lines
Resource: http://biogps.org/downloads/

Genes (212):
SNHG14, NF2, HMGN1, IL1R2, KLK10, HEY2, YAF2, RPP40, MEOX1, TNNC1, MAML1, MTERF1, COL4A1, DYRK2, DECR1, CCNE1, CNOT4, CHORDC1, RPL28, CDH6, PHACTR2, MRE11, SLC25A13, LNPEP, CCN1,
KRT7, HSPA4, RAI2, FGFR2, KDM6A, WAPL, SLPI, PSMG1, TSEN34, EPHA1, VGLL1, MPZL2, DESI2, MYL7, DLD, TRIO, CTAGE9, CXADR, SCN1B, FABP6, EPS8L1, AFDN, HSPBP1, DIAPH1, U2SURP,
PRKCI, PKP4, CHRND, ACSF2, EGFL6, KCNIP1, SNX2, CILP, TFPT, CRYAB, PROM1, MRS2, HMGB3P1, GFUS, ARFGEF1, ZSCAN5A, NOP16, LIMK2, CD47, REEP5, UQCRQ, PKP2, CYCS, DBP, UMPS,
MOB3B, HIGD2A, PHF20L1, ISG20L2, PPP2R3A, EMX2, ITGB8, ATP5PF, GSTP1, C1orf56, REXO2, TRIM28, PPP2R5A, NSDHL, NUP205, PANK3, BET1, CALD1, DUS4L, EDN1, NEDD9, BMP7, KRT13, MYH14, TMCC1,
RFPL3, NR2F6, ATP5MG, ATR, WNT7A, BCAM, CAPN2, BRD7, EEF1E1, HIVEP1, RRN3P1, SEPTIN8, MTF1, NIPA2, P2RX6, SOX17, OSBPL11, UBE2D2, AP1M2, CBY1, IVNS1ABP, COL4A2, JTB, SGPL1, ARNT,
ITGB6, NRCAM, CDR2L, WWC1, VAMP7, BID, UQCRFS1, EYA2, MYH9, ZNF862, ATXN10, RFXANK, SCAF11, NPTX2, TRHDE, CCNJL, LAMA3, EPB41L4A-DT, GYS1, ISOC2, CCDC6, PPA1, PRKX, GFOD1, LMOD1,
CELSR1, SLC39A4, PTGS1, ORC5, CALM1, POP4, KDM3B, MT1F, ARK2N, SCGB2A1, SFTPB, DEPDC1, RNF7, EDEM3, NDUFA3, HEXIM1, TDP1, CSE1L, RARS1, WWC2, TRRAP, LAMA4, CLDN10, MMP7, PRP4K,
TRIP11, CYP2E1, TPMT, RALGPS1, MAPK9, TIMM17A, TWF1, ARHGEF5, COPG2IT1, BCR, TPM4, RNASEH2A, HEATR3, PORCN, SLC38A1, AMELY, EDN2, SCYL2, COX17, SLC26A2, VTCN1, ZNF473, HOOK2, MTMR2, SVIL,
SNRPE, DSP, TUBGCP5, MRPS12, FAT2, LARP1, MED7, ETF1, GSTT2, RAB2A, PRPF31, MED31
